Organism: Homo sapiens
Source: Harmonizome dataset GO Cellular Component Annotations 2015
Set type: cellular component

Genes (10):
CLNS1A, PRMT5, SNRPB, SNRPD1, SNRPD2, SNRPD3, SNRPE, SNRPF, SNRPG, WDR77

Gene set: methylosome
A large (20 S) protein complex that possesses protein arginine methyltransferase activity and modifies specific arginines to dimethylarginines in the arginine- and glycine-rich domains of several spliceosomal Sm proteins, thereby targeting these proteins to the survival of motor neurons (SMN) complex for assembly into small nuclear ribonucleoprotein (snRNP) core particles. Proteins found in the methylosome include the methyltransferase JBP1 (PRMT5), pICln (CLNS1A), MEP50 (WDR77), and unmethylated forms of SM proteins that have RG domains. (Gene Ontology, GO_0034709)
Link: http://amigo.geneontology.org/amigo/term/GO:0034709
